Organism: Canis lupus familiaris
Source: Gene Ontology annotations
Aspect: biological process
Evidence codes: IBA biological aspect of ancestor; IEA electronic annotation

Genes annotated directly (8):
- A0A8I3NJN4: involved in, IBA
- A0A8I3NKZ9: involved in, IEA; IBA
- A0A8I3RUB0: involved in, IEA; IBA
- A0A8I3S1H7: involved in, IBA; IEA
- MT-CO1: involved in, IBA; IEA
- NDUFA5 (NADH:ubiquinone oxidoreductase subunit A5): involved in, IEA; IBA
- NDUFS4 (NADH:ubiquinone oxidoreductase subunit S4): involved in, IBA
- SDHB (succinate dehydrogenase complex iron sulfur subunit B): involved in, IBA; IEA

Genes annotated directly: involved in, IEA (11):
AIFM2, CYTB, ETFA, ETFB, ETFDH, ETFRF1, MT-CO3, PINK1, PLEC, SDHA, VPS54

Further genes annotated to more specific terms (79):
- A0A8I3MLJ4
- A0A8I3MTJ4
- A0A8I3N418
- A0A8I3NMT8
- A0A8I3NPM4
- A0A8I3NVJ4
- A0A8I3NWB8
- A0A8I3P0U7
- A0A8I3P4I3
- A0A8I3P4W9
- A0A8I3PDM7
- A0A8I3PEL8
- A0A8I3PI57
- A0A8I3PRV7
- A0A8I3PSZ0
- A0A8I3PXU1
- A0A8I3Q2Z9
- A0A8I3Q4K5
- A0A8I3Q7X5
- A0A8I3RTM4
- COA6 (cytochrome c oxidase assembly factor 6)
- COX2 (cytochrome c oxidase subunit II)
- COX4I1 (cytochrome c oxidase subunit 4I1)
- COX4I2 (cytochrome c oxidase subunit 4I2)
- COX5A (cytochrome c oxidase subunit Va)
- COX5B (cytochrome c oxidase subunit 5B)
- COX6A2 (cytochrome c oxidase subunit 6A2)
- COX7A1 (cytochrome c oxidase subunit 7A1)
- COX7A2
- COX7A2L (cytochrome c oxidase subunit 7A2 like)
- COX7B2 (cytochrome c oxidase subunit VIIb2)
- CYCS (cytochrome c, somatic)
- F1PKU9
- LOC100683076 (cytochrome c oxidase subunit 7B, mitochondrial-like)
- LOC100684842 (cytochrome c oxidase subunit 7B, mitochondrial-like)
- LOC100684983 (cytochrome c oxidase subunit 7B, mitochondrial)
- LOC102151754 (cytochrome c oxidase subunit 7C, mitochondrial-like)
- LOC102153059 (cytochrome c oxidase subunit 7C, mitochondrial-like)
- LOC102155410 (cytochrome c oxidase subunit 7C, mitochondrial)
- LOC106558390 (cytochrome c oxidase subunit 8A, mitochondrial-like)
- LOC119863903 (cytochrome c oxidase subunit 7A2, mitochondrial)
- LOC119866674 (cytochrome c oxidase subunit 6C)
- LOC119868178 (cytochrome c oxidase subunit 6A1, mitochondrial-like)
- LOC119876114 (cytochrome c oxidase subunit 6C)
- LOC477508 (cytochrome c oxidase subunit 6A1, mitochondrial)
- ND1 (NADH dehydrogenase subunit 1)
- ND2 (NADH dehydrogenase subunit 2)
- ND3 (NADH dehydrogenase subunit 3)
- ND4 (NADH dehydrogenase subunit 4)
- ND4L (NADH dehydrogenase subunit 4L)
- ND5 (NADH dehydrogenase subunit 5)
- ND6 (NADH dehydrogenase subunit 6)
- NDUFA10 (NADH:ubiquinone oxidoreductase subunit A10)
- NDUFA11 (NADH:ubiquinone oxidoreductase subunit A11)
- NDUFA12 (NADH:ubiquinone oxidoreductase subunit A12)
- NDUFA7 (NADH:ubiquinone oxidoreductase subunit A7)
- NDUFA8 (NADH:ubiquinone oxidoreductase subunit A8)
- NDUFAF1 (NADH:ubiquinone oxidoreductase complex assembly factor 1)
- NDUFB2 (NADH:ubiquinone oxidoreductase subunit B2)
- NDUFB3 (NADH:ubiquinone oxidoreductase subunit B3)
- NDUFB6 (NADH:ubiquinone oxidoreductase subunit B6)
- NDUFB8 (NADH:ubiquinone oxidoreductase subunit B8)
- NDUFB9 (NADH:ubiquinone oxidoreductase subunit B9)
- NDUFC2 (NADH:ubiquinone oxidoreductase subunit C2)
- NDUFS1 (NADH:ubiquinone oxidoreductase core subunit S1)
- NDUFS2 (NADH:ubiquinone oxidoreductase core subunit S2)
- NDUFS6 (NADH:ubiquinone oxidoreductase subunit S6)
- NDUFS7 (NADH:ubiquinone oxidoreductase core subunit S7)
- NDUFS8 (NADH:ubiquinone oxidoreductase core subunit S8)
- NDUFV1 (NADH:ubiquinone oxidoreductase core subunit V1)
- NDUFV2 (NADH:ubiquinone oxidoreductase core subunit V2)
- SDHAF2 (succinate dehydrogenase complex assembly factor 2)
- SDHC (succinate dehydrogenase complex subunit C)
- SDHD (succinate dehydrogenase complex subunit D)
- UQCC3 (ubiquinol-cytochrome c reductase complex assembly factor 3)
- UQCR11 (ubiquinol-cytochrome c reductase, complex III subunit XI)
- UQCRFS1 (ubiquinol-cytochrome c reductase, Rieske iron-sulfur polypeptide 1)
- UQCRH (ubiquinol-cytochrome c reductase hinge protein)
- UQCRQ (ubiquinol-cytochrome c reductase complex III subunit VII)

GO term: respiratory electron transport chain
A process in which a series of electron carriers operate together to transfer electrons from donors such as NADH and FADH2 to any of several different terminal electron acceptors to generate a transmembrane electrochemical gradient.
Identifier: GO:0022904
Synonyms: electron transfer
Parent terms: is a electron transport chain; part of cellular respiration
Child terms with annotated genes: aerobic electron transport chain (79); ATP synthesis coupled electron transport (83)
